complex cortical dysplasia with other brain malformations 9
Homo sapiens, Alliance of Genome Resources disease annotations

A complex cortical dysplasia with other brain malformations characterized by profoundly impaired motor and cognitive development apparent from early infancy that has material basis in homozygous mutation in the CTNNA2 gene on chromosome 2p12.

Identifier: DOID:0061138
Synonyms: CDCBM9
Parent terms: is a autosomal recessive disease; is a complex cortical dysplasia with other brain malformations
Evidence codes: IAGP association of genotype and phenotype

Associated genes (1):
- CTNNA2 (catenin alpha 2): implicated, IAGP
